Organism: Danio rerio
Source: singleCellBase
Tissue: Retina

Markers, PMID 33004674 (5):
calb2a, calb2b, elavl3, prox1a, tfap2b

Cell type: Amacrine cells, Retina
Papers: Gene regulatory networks controlling vertebrate retinal regeneration
